Pathway: EGF-Core
Species: Homo sapiens
Database: Signalink, ConsensusPathDB

Genes (105):
- AREG (amphiregulin)
- ATF1 (activating transcription factor 1)
- ATF2 (activating transcription factor 2)
- BRAF (B-Raf proto-oncogene, serine/threonine kinase)
- BTC (betacellulin)
- CDC42 (cell division cycle 42)
- CREB1 (cAMP responsive element binding protein 1)
- CRK (CRK proto-oncogene, adaptor protein)
- DDIT3 (DNA damage inducible transcript 3)
- DVL3 (dishevelled segment polarity protein 3)
- EGF (epidermal growth factor)
- EGFR (epidermal growth factor receptor)
- ELK1 (ETS transcription factor ELK1)
- ELK3 (ETS transcription factor ELK3)
- ELK4 (ETS transcription factor ELK4)
- ERBB2 (erb-b2 receptor tyrosine kinase 2)
- ERBB3 (erb-b2 receptor tyrosine kinase 3)
- ERBB4 (erb-b2 receptor tyrosine kinase 4)
- ETS1 (ETS proto-oncogene 1, transcription factor)
- FOS (Fos proto-oncogene, AP-1 transcription factor subunit)
- GRAP (GRB2 related adaptor protein)
- GSK3B (glycogen synthase kinase 3 beta)
- HBEGF (heparin binding EGF like growth factor)
- HRAS (HRas proto-oncogene, GTPase)
- IGF1R (insulin like growth factor 1 receptor)
- IRS1 (insulin receptor substrate 1)
- IRS4 (insulin receptor substrate 4)
- JAK1 (Janus kinase 1)
- JUN (Jun proto-oncogene, AP-1 transcription factor subunit)
- KRAS (KRas proto-oncogene, GTPase)
- MAP2K1 (mitogen-activated protein kinase kinase 1)
- MAP2K2 (mitogen-activated protein kinase kinase 2)
- MAP2K3 (mitogen-activated protein kinase kinase 3)
- MAP2K4 (mitogen-activated protein kinase kinase 4)
- MAP2K5 (mitogen-activated protein kinase kinase 5)
- MAP2K6 (mitogen-activated protein kinase kinase 6)
- MAP2K7 (mitogen-activated protein kinase kinase 7)
- MAP3K1 (mitogen-activated protein kinase kinase kinase 1)
- MAP3K10 (mitogen-activated protein kinase kinase kinase 10)
- MAP3K11 (mitogen-activated protein kinase kinase kinase 11)
- MAP3K12 (mitogen-activated protein kinase kinase kinase 12)
- MAP3K13 (mitogen-activated protein kinase kinase kinase 13)
- MAP3K2 (mitogen-activated protein kinase kinase kinase 2)
- MAP3K20 (mitogen-activated protein kinase kinase kinase 20)
- MAP3K3 (mitogen-activated protein kinase kinase kinase 3)
- MAP3K4 (mitogen-activated protein kinase kinase kinase 4)
- MAP3K5 (mitogen-activated protein kinase kinase kinase 5)
- MAP3K6 (mitogen-activated protein kinase kinase kinase 6)
- MAP3K7 (mitogen-activated protein kinase kinase kinase 7)
- MAP3K8 (mitogen-activated protein kinase kinase kinase 8)
- MAP3K9 (mitogen-activated protein kinase kinase kinase 9)
- MAP4K1 (mitogen-activated protein kinase kinase kinase kinase 1)
- MAP4K2 (mitogen-activated protein kinase kinase kinase kinase 2)
- MAP4K3 (mitogen-activated protein kinase kinase kinase kinase 3)
- MAP4K4 (mitogen-activated protein kinase kinase kinase kinase 4)
- MAP4K5 (mitogen-activated protein kinase kinase kinase kinase 5)
- MAPK1 (mitogen-activated protein kinase 1)
- MAPK10 (mitogen-activated protein kinase 10)
- MAPK11 (mitogen-activated protein kinase 11)
- MAPK12 (mitogen-activated protein kinase 12)
- MAPK13 (mitogen-activated protein kinase 13)
- MAPK14 (mitogen-activated protein kinase 14)
- MAPK3 (mitogen-activated protein kinase 3)
- MAPK7 (mitogen-activated protein kinase 7)
- MAPK8 (mitogen-activated protein kinase 8)
- MAPK9 (mitogen-activated protein kinase 9)
- MAPKAPK2 (MAPK activated protein kinase 2)
- MAPKAPK3 (MAPK activated protein kinase 3)
- MAPKAPK5 (MAPK activated protein kinase 5)
- MAX (MYC associated transcriptional regulator X)
- MEF2A (myocyte enhancer factor 2A)
- MEF2C (myocyte enhancer factor 2C)
- MINK1 (misshapen like kinase 1)
- MKNK1 (MAPK interacting serine/threonine kinase 1)
- MKNK2 (MAPK interacting serine/threonine kinase 2)
- MYC (MYC proto-oncogene, bHLH transcription factor)
- NRAS (NRAS proto-oncogene, GTPase)
- NRG1 (neuregulin 1)
- NRG2 (neuregulin 2)
- NRG3 (neuregulin 3)
- NRG4 (neuregulin 4)
- PAK1 (p21 (RAC1) activated kinase 1)
- PAK2 (p21 (RAC1) activated kinase 2)
- PIK3CG (phosphatidylinositol-4,5-bisphosphate 3-kinase catalytic subunit gamma)
- RAC1 (Rac family small GTPase 1)
- RAC2 (Rac family small GTPase 2)
- RAF1 (Raf-1 proto-oncogene, serine/threonine kinase)
- RPS6KA1 (ribosomal protein S6 kinase A1)
- RPS6KA5 (ribosomal protein S6 kinase A5)
- SHC1 (SHC adaptor protein 1)
- SHC2 (SHC adaptor protein 2)
- SHC3 (SHC adaptor protein 3)
- SMAD2 (SMAD family member 2)
- SMAD3 (SMAD family member 3)
- SMAD4 (SMAD family member 4)
- SOS1 (SOS Ras/Rac guanine nucleotide exchange factor 1)
- STK4 (serine/threonine kinase 4)
- TAL1 (TAL bHLH transcription factor 1, erythroid differentiation factor)
- TAOK1 (TAO kinase 1)
- TAOK2 (TAO kinase 2)
- TAOK3 (TAO kinase 3)
- TGFA (transforming growth factor alpha)
- TGFBR1 (transforming growth factor beta receptor 1)
- TGFBR2 (transforming growth factor beta receptor 2)
- TPBG (trophoblast glycoprotein)
